Compound: Tetradecanoic acid
Species: Homo sapiens
Database: DSigDB
Evidence: Therapeutic Target Database

Inhibitor (10):
CALM1, CALM2, FKBP1A, ABL1, LY96, ABL2, RCVRN, HNF4A, TLR4, CALM3
